dolichyl pyrophosphate Man9GlcNAc2 alpha-1,3-glucosyltransferase activity
Arabidopsis thaliana, Gene Ontology annotations

Catalysis of the addition of the first glucose residue to the lipid-linked oligosaccharide precursor for N-linked glycosylation; the transfer of glucose from dolichyl phosphate glucose (Dol-P-Glc) on to the lipid-linked oligosaccharide Man(9)GlcNAc(2)-PP-Dol.

Identifier: GO:0042281
Synonyms: dolichyl-P-Glc:Man9GlcNAc2-PP-dolichyl glucosyltransferase activity
Parent terms: is a dolichyl-phosphate-glucose-glycolipid alpha-glucosyltransferase activity
Aspect: molecular function
Evidence codes: IBA biological aspect of ancestor; IEA electronic annotation

Genes annotated directly (1):
- AT5G38460 (ALG6, ALG8 glycosyltransferase family): enables, IEA; IBA
